DNA endonuclease activity
Macaca mulatta, Gene Ontology annotations

Catalysis of the cleavage of ester linkages within deoxyribonucleic acid by creating internal breaks.

Identifier: GO:0004520
Synonyms: endodeoxyribonuclease activity
Parent terms: is a endonuclease activity; is a DNA nuclease activity
Child terms with annotated genes: single-stranded DNA endonuclease activity (11); DNA-(apurinic or apyrimidinic site) endonuclease activity (16); DNA endonuclease activity, producing 5'-phosphomonoesters (14); DNA endonuclease activity, producing 3'-phosphomonoesters (8); deoxyribonuclease (pyrimidine dimer) activity (2); flap endonuclease activity (9); double-stranded DNA endonuclease activity (1)
Aspect: molecular function
Evidence codes: IBA biological aspect of ancestor; IEA electronic annotation

Genes annotated directly (8):
- ANKLE1 (ankyrin repeat and LEM domain containing 1): enables, IBA; IEA
- EME2 (essential meiotic structure-specific endonuclease subunit 2): contributes to, IEA
- EXOG (exo/endonuclease G): enables, IBA
- MLH1 (mutL homolog 1): contributes to, IBA; IEA
- MUS81 (MUS81 structure-specific endonuclease subunit): contributes to, IEA
- PMS1 (PMS1 homolog 1, mismatch repair system component): contributes to, IBA; IEA
- PMS2 (PMS1 homolog 2, mismatch repair system component): contributes to, IBA
- ZRANB3 (zinc finger RANBP2-type containing 3): enables, IBA; IEA

Genes annotated directly: enables, IEA (15):
- DNASE2B (deoxyribonuclease 2 beta)
- TATDN1 (TatD DNase domain containing 1)
- APLF (aprataxin and PNKP like factor)
- ASTE1 (asteroid homolog 1)
- TBC1D13 (TBC1 domain family member 13)
- N4BP2 (NEDD4 binding protein 2)
- ERCC4 (ERCC excision repair 4, endonuclease catalytic subunit)
- ERCC5 (ERCC excision repair 5, endonuclease)
- SPO11 (SPO11 initiator of meiotic double strand breaks)
- RPS3 (ribosomal protein S3)
- EXO1 (exonuclease 1)
- FEN1 (flap structure-specific endonuclease 1)
- DNASE2 (deoxyribonuclease 2, lysosomal)
- MRE11 (MRE11 homolog, double strand break repair nuclease)
- DFFB (DNA fragmentation factor subunit beta)

Further genes annotated to more specific terms (37):
DNASE1L2, SND1, DNASE1, DCLRE1C, APEX1, TATDN3, APEX2, DNASE1L1, NEIL1, ERCC1, RBBP8, SETMAR, DNASE1L3, RAD51C, EME1, DICER1, GEN1, XRCC6, NEIL2, XRCC3, A0A5F7ZTT7, BIVM, RAD50, OGG1, DNA2,
NTHL1, FAN1, HMGA2, NEIL3, XRCC5, POLB, SLX1A, RAG1, ALKBH1, MGME1, SLC25A16, XRCC1
